Organism: Xenopus tropicalis
Source: Gene Ontology annotations
Aspect: molecular function
Evidence codes: IBA biological aspect of ancestor

Genes annotated directly (1):
- hmces (5-hydroxymethylcytosine binding, ES cell specific): enables, IBA

GO term: DNA-(abasic site) binding
Binding to a DNA site that has neither a purine nor a pyrimidine base. Apurinic sites can form spontaneously or when DNA glycosylase removes a damaged base.
Identifier: GO:0140431
Synonyms: DNA AP site binding; DNA-(apurinic site/apyrimidinic site) binding
Parent terms: is a damaged DNA binding
